venous blood vessel morphogenesis (GO:0048845)
Rattus norvegicus, miEAA, GO Annotations indirect mature

microRNAs (3):
- rno-miR-208a-3p
- rno-miR-34a-3p
- rno-miR-34a-5p
